Organism: Mus musculus
Source: Mouse Genome Informatics, Mammalian Phenotype annotations of single-gene genotypes

Genes whose perturbation gives this phenotype (3):
- Asb4 (ankyrin repeat and SOCS box-containing 4): Asb4<tm1.2Cpat>/Asb4<tm1.2Cpat> PMID:24586788
- Fgl2 (fibrinogen-like protein 2): Fgl2<tm1Pam>/Fgl2<tm1Pam> PMID:18097026
- Col4a1 (collagen, type IV, alpha 1): Col4a1<tm1.1Ics>/Col4a1<tm1.1Ics> PMID:26260163; Col4a1<tm1.1Ics>/Col4a1<+> PMID:26260163

Phenotype: abnormal urine albumin level
anomaly in the amount of albumin in the urine
Identifier: MP:0020153
Parent terms: is a abnormal urine protein level
